GO term: regulation of mitotic spindle assembly
Species: Candida dubliniensis CD36
Database: Gene Ontology annotations
Description: Any process that modulates the frequency, rate or extent of mitotic spindle assembly.
Identifier: GO:1901673
Synonyms: regulation of spindle assembly involved in mitosis
Parent terms: is a regulation of mitotic spindle organization; is a regulation of spindle assembly
Regulates: regulates mitotic spindle assembly
Aspect: biological process
Evidence codes: IEA electronic annotation

Genes annotated directly (1):
- CD36_72430 (Ran guanyl-nucleotide exchange factor): acts upstream of or within, IEA
